OAS3 (Homo sapiens): relations recorded in curated interaction databases

OAS3 interacts with ARF1 (BioGRID) [PMID 35831314]; ATXN7L3B (BioGRID) [PMID 35831314]; BRPF3 (BioGRID) [PMID 31753913]; C11orf98 (IntAct/BioGRID) [PMID 30833792]; CAPRIN1 (IntAct/BioGRID) [PMID 30833792]; CCDC22 (IntAct/BioGRID) [PMID 26496610]; CDC5L (IntAct/BioGRID) [PMID 30833792]; CHMP1A (BioGRID) [PMID 22939629]; CIT (BioGRID) [PMID 31586073]; CNP (IntAct/BioGRID) [PMID 30833792]; DHX30 (IntAct/BioGRID) [PMID 21903422]; E2F4 (BioGRID) [PMID 35253629]; EIF6 (IntAct/BioGRID) [PMID 21903422]; ESR2 (BioGRID) [PMID 29509190]; EXOSC10 (IntAct/BioGRID) [PMID 30833792]; EXOSC3 (IntAct/BioGRID) [PMID 30833792]; FBP1 (BioGRID) [PMID 32041737]; FBXW7 (BioGRID) [PMID 33658012]; FTSJ3 (IntAct/BioGRID) [PMID 21903422]; G3BP2 (IntAct/BioGRID) [PMID 30833792]; GNL2 (IntAct/BioGRID) [PMID 30833792]; GNL3 (IntAct/BioGRID) [PMID 21903422]; GNL3L (IntAct/BioGRID) [PMID 30833792]; GPD2 (IntAct/BioGRID) [PMID 30833792]; GTPBP4 (IntAct/BioGRID) [PMID 21903422, 30833792].
OAS3 interacts with H1-2 (IntAct/BioGRID) [PMID 21903422]; H1-5 (IntAct/BioGRID) [PMID 30833792]; HDAC6 (BioGRID) [PMID 35676659]; HNF4A (BIND) [PMID 14988562]; HSPA12A (BioGRID) [PMID 35831314]; HSPA8 (BioGRID) [PMID 32687490]; HULC (BioGRID) [PMID 32572027]; IFRD2 (IntAct/BioGRID) [PMID 21903422]; LLPH (IntAct/BioGRID) [PMID 30833792]; LYAR (IntAct/BioGRID) [PMID 21903422]; MAVS (IntAct/BioGRID) [PMID 21903422]; MCM2 (IntAct/BioGRID) [PMID 30833792]; MKI67 (IntAct/BioGRID) [PMID 26949251]; MTREX (IntAct/BioGRID) [PMID 30833792]; MYC (BioGRID) [PMID 29467282]; NOP10 (IntAct/BioGRID) [PMID 30833792]; NOP16 (IntAct/BioGRID) [PMID 30833792]; NOP53 (IntAct/BioGRID) [PMID 30833792]; NTRK1 (BioGRID) [PMID 25921289]; NUDCD1 (IntAct) [PMID 29021621]; PABPC4 (IntAct/BioGRID) [PMID 21903422]; PPM1G (IntAct/BioGRID) [PMID 21903422]; PRKN (BioGRID) [PMID 35256949, 35509820]; PRPF19 (IntAct/BioGRID) [PMID 30833792]; PTBP1 (IntAct/BioGRID) [PMID 30833792].
OAS3 interacts with RAF1 (BioGRID) [PMID 36244648]; RFC4 (IntAct/BioGRID) [PMID 30833792]; RPL39 (IntAct/BioGRID) [PMID 30833792]; RPLP1 (IntAct/BioGRID) [PMID 30833792]; SDAD1 (IntAct/BioGRID) [PMID 30833792]; SP110 (BioGRID) [PMID 31753913]; TLN1 (IntAct/BioGRID) [PMID 30833792]; TOP1 (IntAct/BioGRID) [PMID 21903422]; TRIM67 (BioGRID) [PMID 36215168]; VIRMA (BioGRID) [PMID 29507755]; ZNF622 (IntAct/BioGRID) [PMID 21903422, 30833792].